Crouzon syndrome-acanthosis nigricans syndrome
Xenopus tropicalis, Alliance of Genome Resources disease annotations

A syndrome characterized by Crouzon-like features, premature synostosis of cranial sutures, and acanthosis nigricans that has material basis in heterozygous missense mutation in the FGFR3 gene on chromosome 4p16.

Identifier: DOID:0111161
Synonyms: CAN; Crouzon-dermoskeletal syndrome; Crouzonodermoskeletal Syndrome; Crouzon syndrome with acanthosis nigricans
Parent terms: is a autosomal dominant disease; is a syndrome; is a Crouzon syndrome; is a acanthosis nigricans
Evidence codes: IEA electronic annotation

Associated genes (1):
- fgfr3 (fibroblast growth factor receptor 3 (achondroplasia, thanatophoric dwarfism)): implicated via orthology, IEA based on FGFR3 (Hsa)
